Gene set: SF3B1
Species: Homo sapiens
Database: Enrichr library huMAP
Set type: proteins that physically interact with the named protein or belong to its complex
Resource: http://proteincomplexes.org/

Genes (37):
SRRT PRPF40A SF3B6 DDX23 PLRG1 SF3B4 TCERG1 CPSF6 SF3B3 SART1 SF3A3 CD2BP2 SNRPD1 DDX17 SF3A2 KPNB1 RANBP2 SNRPD2 SNRPA1 NUDT21 CDC5L CCDC97 PHF5A PRPF19 EFTUD2
PRPF6 SF3B2 PRPF8 SNRPB2 RBM25 SNRNP200 SF3A1 SF3B5 PRPF3 PRPF31 U2SURP DHX15
